Fulvestrant BOSS
Homo sapiens, Enrichr library DSigDB

Set type: genes related to a drug: targets, kinase assay hits, perturbation signatures and literature links
Resource: http://tanlab.ucdenver.edu/DSigDB/DSigDBv1.0/

Genes (32):
ABCA1, AKR1B1, AR, BCL2, CDT1, CYP19A1, DDR2, EGF, EGFR, EPHB2, EPHX2, ERBB2, ERBB3, EREG, ESR1, ESR2, ESRRA, IGFBP1, MAPK3, MERTK, MTOR, MYC, NFE2L2, NR1H4, NR3C1,
NR4A1, PCNA, PGR, PRL, TP53, TSC1, VEGFA
